TAP complex (GO:0042825)
Mus musculus, miEAA, GO Annotations indirect mature

microRNAs (1):
- mmu-miR-181a-5p
